regulation of protein depolymerization
Rattus norvegicus, Gene Ontology annotations

Any process that modulates the frequency, rate or extent of protein depolymerization.

Identifier: GO:1901879
Synonyms: regulation of protein polymer breakdown; regulation of protein polymer catabolic process; regulation of protein polymer catabolism; regulation of protein polymer degradation
Parent terms: is a regulation of protein-containing complex disassembly
Regulates: regulates protein depolymerization
Child terms with annotated genes: regulation of actin filament depolymerization (50); regulation of intermediate filament depolymerization (1); regulation of microtubule depolymerization (42); negative regulation of protein depolymerization (70); positive regulation of protein depolymerization (21)
Aspect: biological process
Evidence codes: ISO sequence orthology

Genes annotated directly (1):
- Asph (aspartate-beta-hydroxylase): involved in, ISO

Further genes annotated to more specific terms (92):
4933400A11Rik, Actn2, Add1, Add2, Add3, Apc, Arhgef2, Arpc2, Atxn7, Aurkb, Avil, Bbof1, Bmerb1, Camsap1, Camsap2, Capg, Capza1, Capza2, Capza3, Capzb, Carmil1, Carmil2, Ccdc88c, Cfl1, Cfl2,
Cib1, Ckap2, Ckap2l, Clasp1, Clasp2, Clip2, Cracd, Diaph3, Dstn, Eml4, Eps8, F2rl1, Fgf13, Flii, Gas2l1, Gas2l2, Gsn, Hdac6, Hdgfl3, Htr1a, Katnb1, Kif21a, Lima1, Lmod1, Lmod2,
Lmod3, Map1a, Map1b, Map1s, Map6d1, Mid1, Mid1ip1, Mtpn, Nav3, Nes, Pdxp, Pik3ca, Plek, Plekhh2, Rdx, Scin, Sema5a, Sh3bp1, Shroom2, Spast, Specc1l, Spef1, Stmn2, Svil, Swap70,
Taok1, Tmod1, Tmod2, Tmod3, Tmod4, Tpm1, Tpx2, Trim54, Trpv4, Ttbk2, Twf1, Twf2, Vil1, Vill, Washc2c, Wdr1, Wdr47
